Organism: Homo sapiens
Source: DIANA-TarBase v9

Targets supported by Chimeric fragments (2):
- CEP97 (centrosomal protein 97)
- CMTR2 (cap methyltransferase 2)

Targets supported by HITS-CLIP (227):
AAK1, ABCC4, ACSL3, ACTR2, ADAMTS8, ADARB1, AFF3, AKAP11, AKAP12, ANO3, AP3M1, APBA2, ARHGAP21, ARPC1A, ATG4D, ATP1B2, ATP2A2, ATRX, BCLAF1, BCOR, BIRC6, BPTF, CABIN1, CABLES2, CACNA1B,
CAMK1G, CDK5R2, CERK, CFAP221, CLIP1, CLIP3, CLMP, CLSTN3, CLTC, CLU, CNDP1, CNOT8, COMMD3-BMI1, CPSF6, CWC22, DDX41, DDX5, DHX33, DHX8, DIDO1, DNAJC6, DST, ECD, EEF1D, EIF2AK4,
EIF3A, ELAVL3, EML1, EML5, ENSG00000255330, ENSG00000283515, ENSG00000283782, ENSG00000284292, ENSG00000288591, ENSG00000289517, ERCC6L2, ERRFI1, ERVK3-1, ESYT3, EVI5, FAM50A, FARP2, FGFRL1, FKBP2, FLRT2, FOXG1, FRMD4A, GABRB2, GCC2, GLG1,
GLYR1, GNAO1, GNAQ, GON4L, GRB7, GRM5, HECTD1, HP1BP3, IFNAR2-IL10RB, IKZF4, IL10RB, ILF3, INSIG2, IPO7, IRF2BPL, KCNJ10, KCNK2, KDM1A, KDM7A, KIAA0232, KIF5C, KLHL2, LEPROTL1, LOC114841035, LRRC7,
MAP1B, MAPK10, MAPT, MARCKS, MATR3, MB21D2, MRPL16, MTA3, MTCL3, MTF2, MTX2, MYH10, MYT1L, NAB2, NAT10, NBR1, NFIX, NIPBL, NKIRAS1, NRBP2, NRN1, NRXN1, NUFIP2, PAK2, PCDH17,
PCLO, PDE1A, PDIA4, PEX5L, PHACTR2, PIK3R1, PLK2, PLTP, PLXND1, PNRC1, POGK, POLR2B, PPIG, PPL, PSD3, PSMD7, PTPMT1, PTPN13, RAB21, RABGAP1, RAD50, RAP2B, RASGRF2, RBM17, RBP1,
REEP3, REG1A, REPS2, RGL1, RGPD4, RORA, RPAP1, RPL4, RPS17, RSRC2, RTN4, S100A1, S100A6, SAFB2, SBDS, SCG2, SDCCAG8, SEC23IP, SECISBP2L, SENP7, SEPTIN9, SERPINE2, SERPINI1, SETBP1, SF3B1,
SLC2A13, SLIT1, SMC5, SNRNP200, SPON1, SRFBP1, SRPK1, SRR, SRRM1, ST8SIA3, STAU1, STIM2, STRBP, STX3, SUPT6H, SYAP1, SYT4, SYTL2, TACC1, TARDBP, TBC1D30, TCEAL7, THOC2, THRB, TM9SF2,
TPR, TRPM3, TTBK2, TTC21B, TUBA1B, TXNDC15, UBA6, UBE2O, UBE3B, UBR2, UBR3, UPF3B, VASH1, VAV2, VCP, VIM, VPS13C, WAPL, XPR1, XRN2, ZDHHC6, ZMYM2, ZMYM4, ZMYND11, ZNF154,
ZNF532, ZZEF1

Targets supported by HITS-CLIP, Luciferase Reporter Assay, Microarrays, Western Blot (1):
SOX4

Targets supported by HITS-CLIP, PAR-CLIP (5):
DDX1 RPS23 H1-0 GOT2 ENSG00000260836

Targets supported by Luciferase Reporter Assay (3):
ABCB1, ABCG1, ABCC5

Targets supported by Luciferase Reporter Assay, qPCR (1):
FMR1

Targets supported by PAR-CLIP (123):
ACIN1, ACSBG1, ACSL4, ANAPC5, ANKLE2, APLP2, ATF1, ATP5F1B, B3GNT2, BCL7A, BLTP1, BOC, BUB3, C6orf120, CALR, CBX4, CBX6, CCND2, CDK12, CDKN2AIP, CEBPG, CELF1, CHCHD10, COIL, COLEC10,
COPZ1, CPSF2, CYP1B1, DCAF8, DDX6, DEK, E2F7, EMP1, EPS15, ERBB4, FAM107B, FAM184A, FDXACB1, FIGNL1, FOXC1, GAS1, GHITM, GPATCH8, GPM6A, GSTA4, GTPBP3, H2BC21, H4C3, HIST2H2AA3, HNRNPA0,
HNRNPF, HNRNPH1, HNRNPU, HSPA4, HSPH1, IMMT, IQCM, IRAK1BP1, ISM2, KDM2A, KIAA0408, KLHL15, KMT5A, MAPK1, MARCHF9, MIB1, MOAP1, MRPS18B, MT-ND1, MYORG, NEO1, NEXMIF, NFIA, NRXN3, NUCLEOLIN,
NUP58, OBI1, PABPN1, PANK3, PAQR7, PDS5A, PRR12, PTMA, RAB23, RACGAP1, RAP2C, RBM12, RBM4B, RBSN, RCC2, RIMOC1, RPLP1, RPS24, RPS8, SASH1, SEC31A, SEMA6D, SGPL1, SGPP1, SKI,
SLC16A1, SLC38A1, SON, SP3, TCERG1, TMPO, TNPO2, TOMM70, TRIM9, TUBD1, UGT2B28, UTP18, WDR4, WDR43, YTHDF2, ZBTB10, ZBTB33, ZBTB39, ZNF24, ZNF30, ZNF644, ZNF721, ZRANB1

microRNA: hsa-miR-129-5p
